# mmu-let-7c-5p

Organism: Mus musculus
Source: Enrichr library miRTarBase 2017
Set type: experimentally supported targets of a microRNA
Resource: http://mirtarbase.mbc.nctu.edu.tw/

Genes (16):
- Anapc2 (anaphase promoting complex subunit 2)
- Armc2 (armadillo repeat containing 2)
- Atp2b2 (ATPase, Ca++ transporting, plasma membrane 2)
- Ezh2 (enhancer of zeste 2 polycomb repressive complex 2 subunit)
- Fbxl14 (F-box and leucine-rich repeat protein 14)
- Gnl3l (guanine nucleotide binding protein nucleolar 3 like)
- Ifnar1 (interferon (alpha and beta) receptor 1)
- Lin28a (lin-28 homolog A)
- Meis2 (Meis homeobox 2)
- Msi2 (musashi RNA-binding protein 2)
- Mycn (Mycn proto-oncogene, bHLH transcription factor)
- Nf2 (neurofibromin 2)
- Myc (Myc proto-oncogene, bHLH transcription factor)
- Nup214 (nucleoporin 214)
- Sall4 (spalt like transcription factor 4)
- ZNF444
